Organism: Mus musculus
Source: Alliance of Genome Resources disease annotations
Evidence codes: IEA electronic annotation; TAS traceable author statement

Associated genes (5):
- Bdnf (brain derived neurotrophic factor): marker via orthology, IEA based on Bdnf (Rno)
- Cdk5r1 (cyclin dependent kinase 5, regulatory subunit 1): marker via orthology, IEA based on Cdk5r1 (Rno)
- Cdk5 (cyclin dependent kinase 5): implicated via orthology, IEA based on Cdk5 (Rno)
- Ntrk2 (neurotrophic tyrosine kinase, receptor, type 2): marker via orthology, IEA based on Ntrk2 (Rno)
- Gabrg1 (gamma-aminobutyric acid type A receptor subunit gamma 1): implicated, TAS (Gabrg1<em1Ktka>) PMID:33083721

Disease: trigeminal neuralgia
A syndrome characterized by recurrent episodes of excruciating pain lasting several seconds or longer in the sensory distribution of the TRIGEMINAL NERVE. Pain may be initiated by stimulation of trigger points on the face, lips, or gums or by movement of facial muscles or chewing. Associated conditions include MULTIPLE SCLEROSIS, vascular anomalies, ANEURYSMS, and neoplasms. (Adams et al., Principles of Neurology, 6th ed, p187)
Identifier: DOID:12098
Synonyms: epileptiform neuralgia; epileptiform neuralgias; Fothergill disease; Idiopathic Trigeminal Neuralgia; idiopathic trigeminal neuralgias; Secondary Trigeminal Neuralgia
Parent terms: is a syndrome; is a trigeminal nerve disease
